# purine-containing compound metabolic process

Organism: Mus musculus
Source: Gene Ontology annotations
Aspect: biological process
Further genes annotated only to more specific terms: 534
Evidence codes: IEA electronic annotation

The chemical reactions and pathways involving a purine-containing compound, i.e. any compound that contains purine or a formal derivative thereof.

Genes annotated directly (2):
- Galk1 (galactokinase 1): involved in, IEA
- Galk2 (galactokinase 2): involved in, IEA

Identifier: GO:0072521
Synonyms: purine and derivative metabolic process; purine-containing compound metabolism
Parent terms: is a metabolic process
Child terms with annotated genes: purine nucleobase metabolic process (19); purine nucleotide metabolic process (390); acyl-CoA metabolic process (96); coenzyme A metabolic process (22); purine nucleoside bisphosphate metabolic process (15); purine nucleoside metabolic process (40); urate metabolic process (18); purine-containing compound biosynthetic process (235); purine-containing compound catabolic process (127)
